Organism: Rattus norvegicus
Source: Gene Ontology annotations
Aspect: cellular component
Evidence codes: IBA biological aspect of ancestor; IEA electronic annotation; ISO sequence orthology

Genes annotated directly (2):
- Rad51c (RAD51 paralog C): part of, IBA; IEA; ISO
- Xrcc3 (X-ray repair cross complementing 3): part of, IBA; IEA; ISO

GO term: Rad51C-XRCC3 complex
A DNA recombinase mediator complex that contains the Rad51 paralogs RAD51C and XRCC3, or orthologs thereof.
Identifier: GO:0033065
Synonyms: CX3 complex; Rad55-Rad57 complex
Parent terms: is a DNA recombinase mediator complex; is a nuclear protein-containing complex
